organic acid transmembrane transport (GO:1903825)
Mus musculus, miEAA, GO Annotations indirect mature

microRNAs (1):
mmu-miR-297a-5p
